# GO0006103 2 oxoglutarate metabolic process

Organism: Homo sapiens
Source: miEAA, miRWalk GO mature

microRNAs (34):
- hsa-miR-20a-5p
- hsa-miR-335-5p
- hsa-miR-30a-5p
- hsa-miR-342-3p
- hsa-miR-17-3p
- hsa-miR-27a-3p
- hsa-miR-340-5p
- hsa-miR-769-5p
- hsa-miR-196a-5p
- hsa-miR-192-5p
- hsa-miR-1-3p
- hsa-miR-1229-3p
- hsa-let-7b-5p
- hsa-miR-1226-3p
- hsa-miR-615-3p
- hsa-miR-183-5p
- hsa-miR-34a-5p
- hsa-miR-92a-3p
- hsa-miR-124-3p
- hsa-miR-23b-3p
- hsa-miR-1260b
- hsa-miR-320a-3p
- hsa-miR-16-5p
- hsa-miR-99a-5p
- hsa-miR-103a-2-5p
- hsa-miR-26b-5p
- hsa-miR-1909-5p
- hsa-miR-155-5p
- hsa-miR-103a-3p
- hsa-miR-222-3p
- hsa-miR-215-5p
- hsa-miR-484
- hsa-miR-324-3p
- hsa-miR-93-3p
